Relations of Homo sapiens MARCHF6 in curated interaction databases, through Pathway Commons

MARCHF6 interacts with ADGRE2 (IntAct/BioGRID) [PMID 32296183]; BUD31 (IntAct/BioGRID) [PMID 28298427]; CMTM2 (BioGRID) [PMID 33961781]; DHX9 (BioGRID) [PMID 34512155]; DIO2 (BioGRID) [PMID 19651899, 25074266]; DIS3 (BioGRID) [PMID 32614325]; ELAVL1 (BioGRID) [PMID 19322201]; EMC7 (BioGRID) [PMID 32614325]; ENPEP (BioGRID) [PMID 33961781]; FEN1 (BioGRID) [PMID 32614325]; GLRA2 (IntAct/BioGRID) [PMID 26186194, 28514442, 33961781]; GLRB (BioGRID) [PMID 33961781]; GPR21 (IntAct/BioGRID) [PMID 28514442, 33961781]; GPR88 (BioGRID) [PMID 33961781]; HM13 (BioGRID) [PMID 29519897]; HTR3A (IntAct/BioGRID) [PMID 28514442, 33961781]; KIF22 (IntAct/BioGRID) [PMID 26496610]; KRTCAP2 (BioGRID) [PMID 33961781]; MARCHF4 (BioGRID) [PMID 33961781]; MS4A15 (BioGRID) [PMID 33961781]; MTNR1B (IntAct/BioGRID) [PMID 26514267]; OR10H1 (BioGRID) [PMID 33961781]; OR2M7 (BioGRID) [PMID 33961781]; P2RY2 (BioGRID) [PMID 33961781]; PLIN2 (BioGRID) [PMID 30425097].
MARCHF6 interacts with PPARG (IntAct) [PMID 20195357]; PPP1CA (BioGRID) [PMID 32614325]; PRDX6 (BioGRID) [PMID 32614325]; RGS2 (IntAct/DIP/BioGRID) [PMID 25766235, 30425097]; SEM1 (IntAct/BioGRID) [PMID 24811749]; SLC17A2 (IntAct/BioGRID) [PMID 28514442]; SORT1 (BioGRID) [PMID 32614325]; SPSB4 (BioGRID) [PMID 33961781]; SQLE (IntAct/BioGRID) [PMID 24449766, 24840124, 32170014]; TGOLN2 (BioGRID) [PMID 35696571]; TMC4 (BioGRID) [PMID 33961781]; TXNDC15 (IntAct/BioGRID) [PMID 26186194, 28514442, 32614325, 33961781]; TXNRD1 (BioGRID) [PMID 32614325]; TYMS (BioGRID) [PMID 32614325]; UBC (BioGRID) [PMID 15673284]; UBE2D2 (BioGRID) [PMID 17848550]; UBE2G1 (BioGRID) [PMID 15673284]; UBE2G2 (BioGRID) [PMID 19103148, 35941365]; UBE2J2 (BioGRID) [PMID 29519897, 35941365]; UBE2W (BioGRID) [PMID 33961781]; VAMP7 (BioGRID) [PMID 32614325]; ZDHHC7 (IntAct/BioGRID) [PMID 26186194, 28514442].